GO term: regulation of cytokinesis, actomyosin contractile ring assembly
Species: Caenorhabditis elegans
Database: Gene Ontology annotations
Description: Any process that modulates the frequency, rate or extent of cytokinesis, actomyosin contractile ring assembly.
Identifier: GO:2000431
Synonyms: regulation of contractile ring assembly
Parent terms: is a regulation of cytokinetic process; is a regulation of cellular component biogenesis; is a regulation of actomyosin structure organization
Regulates: regulates actomyosin contractile ring assembly
Aspect: biological process
Evidence codes: IEA electronic annotation

Genes annotated directly (1):
- ect-2 (Protein ECT2): involved in, IEA
